Organism: Homo sapiens
Source: DisGeNET, all sources
Class: Disease or Syndrome

Score 0.3 or more (4):
PREPL, SLC3A1, CAMKMT, PPM1B

Score below 0.1, mostly text-mined (2):
- HLCS (holocarboxylase synthetase)
- CYCS (cytochrome c, somatic)

Disease: Hypotonia-Cystinuria Syndrome
UMLS: C1848030
